Relations of Homo sapiens C1QBP in curated interaction databases, through Pathway Commons (part 2 of 2)

C1QBP interacts with MRPL3 (BioGRID) [PMID 22904065, 32877691]; MRPL35 (BioGRID) [PMID 32877691]; MRPL37 (BioGRID) [PMID 32877691]; MRPL38 (BioGRID) [PMID 22904065, 32877691]; MRPL39 (BioGRID) [PMID 32877691]; MRPL4 (BioGRID) [PMID 22904065, 32877691]; MRPL40 (BioGRID) [PMID 32877691]; MRPL41 (BioGRID) [PMID 32877691]; MRPL42 (BioGRID) [PMID 32877691]; MRPL43 (BioGRID) [PMID 32877691]; MRPL44 (BioGRID) [PMID 22904065, 32877691]; MRPL45 (BioGRID) [PMID 22904065, 32877691]; MRPL46 (BioGRID) [PMID 22904065, 32877691]; MRPL47 (BioGRID) [PMID 32877691]; MRPL48 (BioGRID) [PMID 32877691]; MRPL49 (BioGRID) [PMID 32877691]; MRPL50 (BioGRID) [PMID 32877691]; MRPL51 (BioGRID) [PMID 32877691]; MRPL52 (BioGRID) [PMID 32877691]; MRPL53 (BioGRID) [PMID 32877691]; MRPL54 (BioGRID) [PMID 32877691]; MRPL55 (BioGRID) [PMID 32877691]; MRPL58 (IntAct/BioGRID) [PMID 20186120, 32877691]; MRPL9 (BioGRID) [PMID 32877691]; MRPS10 (BioGRID) [PMID 22904065, 32877691].
C1QBP interacts with MRPS11 (BioGRID) [PMID 32877691]; MRPS12 (BioGRID) [PMID 32877691]; MRPS14 (BioGRID) [PMID 32877691]; MRPS16 (BioGRID) [PMID 32877691]; MRPS17 (BioGRID) [PMID 32877691]; MRPS18A (BioGRID) [PMID 32877691]; MRPS18B (BioGRID) [PMID 32877691]; MRPS18C (BioGRID) [PMID 32877691]; MRPS2 (BioGRID) [PMID 22904065, 32877691]; MRPS22 (BioGRID) [PMID 22904065, 32877691]; MRPS23 (BioGRID) [PMID 22904065, 32877691]; MRPS24 (BioGRID) [PMID 32877691]; MRPS25 (BioGRID) [PMID 22904065, 32877691]; MRPS26 (BioGRID) [PMID 22904065, 32877691]; MRPS27 (BioGRID) [PMID 22904065, 32877691]; MRPS28 (BioGRID) [PMID 22904065, 32877691]; MRPS30 (BioGRID) [PMID 22904065, 32877691]; MRPS31 (BioGRID) [PMID 32877691]; MRPS33 (BioGRID) [PMID 32877691]; MRPS34 (BioGRID) [PMID 22904065, 32877691]; MRPS35 (BioGRID) [PMID 32877691]; MRPS5 (BioGRID) [PMID 22904065, 32877691]; MRPS6 (BioGRID) [PMID 32877691]; MRPS7 (BioGRID) [PMID 22904065, 32877691]; MRPS9 (BioGRID) [PMID 22904065, 32877691].
C1QBP interacts with MT-CO2 (BioGRID) [PMID 32877691]; MTERF3 (IntAct/BioGRID) [PMID 28892042, 32877691]; MTERF4 (IntAct) [PMID 28892042]; MTG2 (IntAct) [PMID 28892042]; MTHFD1L (BioGRID) [PMID 32877691]; MTHFD2 (BioGRID) [PMID 32877691]; MTIF2 (BioGRID) [PMID 32877691]; MTNAP1 (BioGRID) [PMID 32877691]; MTRES1 (BioGRID) [PMID 27499296, 32877691]; MYC (IntAct/BioGRID) [PMID 17314511, 35013218]; MYCN (BioGRID) [PMID 35013218]; MYH9 (BioGRID) [PMID 35271311]; MYO3B (IntAct/BioGRID) [PMID 32707033]; MZF1 (BioGRID) [PMID 33961781]; NAA40 (BioGRID) [PMID 33916271]; NAPA (IntAct) [PMID 28877994]; NAPG (IntAct) [PMID 28877994]; NARS1 (BioGRID) [PMID 22863883]; NCAPD2 (BioGRID) [PMID 22939629]; NDUFA12 (BioGRID) [PMID 32877691]; NDUFA2 (BioGRID) [PMID 32877691]; NDUFA4 (BioGRID) [PMID 27499296]; NDUFA5 (BioGRID) [PMID 32877691]; NDUFA6 (BioGRID) [PMID 32877691]; NDUFA7 (BioGRID) [PMID 32877691].
C1QBP interacts with NDUFA9 (BioGRID) [PMID 32877691]; NDUFAB1 (IntAct/BioGRID) [PMID 28892042, 32877691]; NDUFAF1 (BioGRID) [PMID 32877691]; NDUFAF2 (BioGRID) [PMID 32877691]; NDUFAF3 (BioGRID) [PMID 32877691]; NDUFAF4 (BioGRID) [PMID 27499296, 32877691]; NDUFAF5 (BioGRID) [PMID 32877691]; NDUFAF8 (BioGRID) [PMID 27499296]; NDUFS1 (BioGRID) [PMID 32877691]; NDUFS2 (BioGRID) [PMID 32877691]; NDUFS3 (BioGRID) [PMID 27499296, 32877691]; NDUFS4 (BioGRID) [PMID 31536960, 32877691]; NDUFS5 (BioGRID) [PMID 32877691]; NDUFS6 (BioGRID) [PMID 31536960, 32877691]; NDUFS7 (BioGRID) [PMID 32877691]; NDUFS8 (BioGRID) [PMID 32877691]; NDUFV1 (BioGRID) [PMID 32877691]; NDUFV2 (BioGRID) [PMID 32877691]; NDUFV3 (BioGRID) [PMID 32877691]; NEDD8 (IntAct/BioGRID) [PMID 21145461]; NEIL1 (BioGRID) [PMID 33961781]; NEURL4 (IntAct) [PMID 29426014]; NEUROG3 (IntAct/BioGRID) [PMID 28514442, 33961781]; NFKBIE (IntAct/BioGRID) [PMID 14743216, 21988832]; NFS1 (BioGRID) [PMID 32877691].
C1QBP interacts with NFYB (HPRD) [PMID 15243141]; NGRN (BioGRID) [PMID 32877691]; NHSL3 (BioGRID) [PMID 33961781]; NIPSNAP1 (BioGRID) [PMID 32877691]; NIPSNAP2 (HPRD) [PMID 16212417]; NIT1 (BioGRID) [PMID 27499296]; NKX2-5 (IntAct/BioGRID) [PMID 35140242]; NME4 (BioGRID) [PMID 27499296, 32877691]; NNT (BioGRID) [PMID 32877691]; NOA1 (IntAct/BioGRID) [PMID 28892042, 32877691]; NOL9 (IntAct/BioGRID) [PMID 28514442, 33961781]; NOM1 (BioGRID) [PMID 32877691, 33961781]; NOP53 (IntAct/BioGRID) [PMID 28514442, 33961781]; NOP56 (BioGRID) [PMID 32877691]; NOS2 (BioGRID) [PMID 23438482]; NPM1 (BioGRID) [PMID 23402259]; NPM2 (IntAct/BioGRID) [PMID 28514442, 33961781]; NR2C2 (BioGRID) [PMID 30463901]; NSUN4 (IntAct) [PMID 28892042]; NT5DC2 (BioGRID) [PMID 32877691]; NTRK1 (BioGRID) [PMID 25921289]; NUDT19 (BioGRID) [PMID 32877691]; NUP107 (BioGRID) [PMID 22939629]; NUP153 (BioGRID) [PMID 22939629]; NUPR1 (BioGRID) [PMID 32780723].
C1QBP interacts with OAT (BioGRID) [PMID 32877691]; OBSL1 (BioGRID) [PMID 24711643]; OCIAD1 (BioGRID) [PMID 27499296]; OGDH (IntAct/BioGRID) [PMID 28892042, 32877691]; OPA3 (BioGRID) [PMID 27499296]; OSM (IntAct/BioGRID) [PMID 26186194, 28514442, 33961781]; OTUD1 (BioGRID) [PMID 36357400]; OXCT1 (BioGRID) [PMID 27499296]; OXCT2 (BioGRID) [PMID 27499296]; PABPC1 (IntAct) [PMID 26184334]; PABPC3 (IntAct) [PMID 26184334]; PAK5 (BioGRID) [PMID 27499296]; PAM16 (BioGRID) [PMID 32877691]; PATL1 (IntAct) [PMID 26184334]; PCK1 (BioGRID) [PMID 21726808]; PDCD4 (BioGRID) [PMID 35831314]; PDE12 (BioGRID) [PMID 32877691]; PDGFB (IntAct/BioGRID) [PMID 28514442, 33961781]; PDHA1 (IntAct/BioGRID) [PMID 28892042, 34079125]; PDHB (IntAct) [PMID 28892042]; PDIA6 (BioGRID) [PMID 22863883]; PDK1 (IntAct/BioGRID) [PMID 28892042, 32877691]; PDK2 (IntAct) [PMID 28892042]; PDK3 (IntAct/BioGRID) [PMID 28892042, 32877691]; PHB1 (BioGRID) [PMID 22904065, 27025967, 32877691].
C1QBP interacts with PHB2 (BioGRID) [PMID 22904065, 32877691, 34079125]; PHGDH (IntAct/BioGRID) [PMID 28877994, 35271311]; PHYHIPL (BioGRID) [PMID 27499296]; PIH1D1 (BioGRID) [PMID 28515276]; PIPOX (HPRD) [PMID 16212417]; PLEKHA4 (BioGRID) [PMID 31091453]; PLEKHA7 (IntAct) [PMID 28877994]; PNPT1 (BioGRID) [PMID 32877691]; POLDIP2 (IntAct/BioGRID) [PMID 28565870, 32877691]; POLG (BioGRID) [PMID 32877691]; POLR1C (BioGRID) [PMID 22939629]; POLR2E (HPRD) [PMID 16212417]; POLRMT (IntAct/BioGRID) [PMID 28892042, 32877691]; PPA2 (BioGRID) [PMID 32877691]; PPAN (BioGRID) [PMID 32877691]; PPIF (IntAct/BioGRID) [PMID 20950273, 32877691]; PPM1K (BioGRID) [PMID 27499296]; PPP2R1A (IntAct/BioGRID) [PMID 18172692, 26496610]; PPP2R2B (IntAct) [PMID 19156129]; PPTC7 (BioGRID) [PMID 27499296]; PRC1 (BioGRID) [PMID 31586073]; PRDX3 (BioGRID) [PMID 32877691]; PRELID3B (BioGRID) [PMID 27499296]; PREPL (BioGRID) [PMID 27499296, 32877691]; PRKAR1A (IntAct/BioGRID) [PMID 31980649].
C1QBP interacts with PRKCA (IntAct/BioGRID/HPRD) [PMID 10831594]; PRKCD (IntAct/BioGRID/HPRD) [PMID 10831594]; PRKCI (IntAct/BioGRID) [PMID 31980649]; PRKCZ (IntAct/BioGRID/HPRD) [PMID 10831594, 23402259, 25852190, 29491746, 31980649]; PRKD1 (IntAct/BioGRID/HPRD) [PMID 10831594]; PRKN (BioGRID) [PMID 22008525, 24244333, 32929329, 35256949]; PRM2 (BioGRID) [PMID 33961781]; PRMT1 (BioGRID/HPRD) [PMID 14583623, 34728620, 35831314]; PRMT5 (BioGRID/HPRD) [PMID 14583623, 35831314]; PRPF31 (IntAct) [PMID 26184334]; PRR20A (BioGRID) [PMID 28514442, 33961781]; PRR20B (BioGRID) [PMID 28514442, 33961781]; PRR20C (BioGRID) [PMID 28514442, 33961781]; PRR20D (BioGRID) [PMID 28514442, 33961781]; PRR20E (IntAct/BioGRID) [PMID 28514442, 33961781]; PRRC2A (BIND/IntAct/BioGRID/HPRD) [PMID 14667819, 29395067]; PRSS35 (BioGRID) [PMID 27499296]; PSAP (BioGRID) [PMID 22863883]; PSMA1 (BioGRID) [PMID 35831314]; PSME3 (BioGRID) [PMID 22863883]; PTCD1 (IntAct) [PMID 28892042]; PTCD3 (BioGRID) [PMID 22904065, 32877691]; PTMA (BioGRID) [PMID 35831314]; PTPMT1 (BioGRID) [PMID 27499296]; PTPN1 (BioGRID) [PMID 32877691].
C1QBP interacts with PUS1 (BioGRID) [PMID 32877691]; PYCR1 (BioGRID) [PMID 32877691]; PYCR2 (BioGRID) [PMID 32877691]; PYHIN1 (IntAct/BioGRID) [PMID 25665578, 28077445]; QPCTL (IntAct) [PMID 28565870]; QRSL1 (BioGRID) [PMID 32877691]; RAC1 (BioGRID) [PMID 31871319]; RAC2 (BioGRID) [PMID 31871319]; RAC3 (BioGRID) [PMID 31871319]; RAD21 (BioGRID) [PMID 22145905]; RARA (BioGRID) [PMID 23402259]; RASSF2 (IntAct/BioGRID) [PMID 24255178]; RBFA (BioGRID) [PMID 32877691]; RBM39 (BioGRID) [PMID 28302793]; RBMX (IntAct) [PMID 26184334]; RC3H1 (BioGRID) [PMID 30209976]; RC3H2 (BioGRID) [PMID 30209976]; RECQL4 (BioGRID) [PMID 29229926, 34921745]; REL (IntAct) [PMID 14743216]; RELB (IntAct) [PMID 14743216]; REST (BioGRID) [PMID 27976729]; RETREG1 (IntAct/DIP) [PMID 26040720]; RHOA (BioGRID) [PMID 31871319]; RHOC (BioGRID) [PMID 31871319]; RHOD (BioGRID) [PMID 31871319].
C1QBP interacts with RHOF (BioGRID) [PMID 31871319]; RIOK1 (BioGRID) [PMID 21081503]; RIPK3 (IntAct) [PMID 14743216]; RNASEH1 (BioGRID) [PMID 33961781]; RNF113A (BioGRID) [PMID 35819319]; RNF169 (BioGRID) [PMID 28325877]; RNF2 (BioGRID) [PMID 24457600]; RNF43 (BioGRID) [PMID 35676246]; RPL10 (BioGRID) [PMID 33961781]; RPL12 (IntAct) [PMID 26184334]; RPL13 (IntAct) [PMID 28565870]; RPL15 (IntAct/BioGRID) [PMID 28514442]; RPL17 (BioGRID) [PMID 33961781]; RPL18 (IntAct/BioGRID) [PMID 28514442, 33961781]; RPL22 (IntAct) [PMID 26184334]; RPL23A (BioGRID) [PMID 32877691]; RPL27A (BioGRID) [PMID 32877691]; RPL28 (IntAct/BioGRID) [PMID 28514442, 33961781]; RPL29 (IntAct) [PMID 26184334]; RPL32 (BioGRID) [PMID 33961781]; RPL37 (BioGRID) [PMID 33961781]; RPL8 (BioGRID) [PMID 33961781]; RPLP0 (IntAct) [PMID 26184334]; RPN1 (IntAct) [PMID 28877994]; RPN2 (BioGRID) [PMID 36168628].
C1QBP interacts with RPRD1B (IntAct) [PMID 28877994]; RPS13 (IntAct) [PMID 26184334]; RPS14 (BioGRID) [PMID 32877691]; RPS18 (IntAct) [PMID 26184334]; RPS2 (IntAct/BioGRID) [PMID 26186194, 28514442, 32877691, 33961781]; RPS23 (BioGRID) [PMID 32877691]; RPS24 (BioGRID) [PMID 32877691]; RPS3 (IntAct) [PMID 26184334]; RPS4X (IntAct) [PMID 26184334]; RPS5 (BioGRID) [PMID 35831314]; RPS6 (IntAct/BioGRID) [PMID 29568061]; RPS8 (IntAct/BioGRID) [PMID 26184334, 32877691]; RPS9 (BioGRID) [PMID 33961781]; RPSA (IntAct) [PMID 28877994]; RRBP1 (IntAct) [PMID 28877994]; RRP1 (BioGRID) [PMID 32877691]; RRP15 (BioGRID) [PMID 32877691]; RRP1B (IntAct) [PMID 19710015, 20926688]; RRS1 (IntAct/BioGRID) [PMID 28514442]; RSPO1 (IntAct/BioGRID) [PMID 26186194, 28514442, 33961781]; RSPRY1 (IntAct) [PMID 28877994]; RSRP1 (IntAct/BioGRID) [PMID 26186194, 26496610, 28514442, 33961781]; RTN4IP1 (BioGRID) [PMID 32877691]; RUFY1 (BioGRID) [PMID 36282215]; SAFB (IntAct) [PMID 28877994].
C1QBP interacts with SAP130 (BioGRID) [PMID 35831314]; SAT2 (IntAct/BioGRID) [PMID 30021884]; SCAF1 (BioGRID) [PMID 35831314]; SDC4 (IntAct) [PMID 28877994]; SDHA (BioGRID) [PMID 32877691]; SDHAF3 (BioGRID) [PMID 27499296, 32877691]; SDHB (BioGRID) [PMID 32877691]; SEC13 (IntAct) [PMID 28877994]; SEC23A (IntAct) [PMID 28877994]; SEC23B (IntAct) [PMID 28877994]; SEC24C (IntAct) [PMID 28877994]; SEH1L (IntAct) [PMID 28877994]; SEMA7A (IntAct) [PMID 28877994]; SEPHS1 (IntAct) [PMID 28877994]; SEPTIN2 (IntAct) [PMID 28877994]; SEPTIN7 (IntAct) [PMID 28877994]; SERPINA1 (IntAct) [PMID 28565870]; SERPINA3 (IntAct) [PMID 28565870]; SERPINC1 (IntAct) [PMID 8900153]; SERPING1 (IntAct) [PMID 28565870]; SERPINH1 (IntAct) [PMID 28877994]; SET (IntAct/HPRD) [PMID 16212417, 28877994]; SETD1A (IntAct) [PMID 28877994]; SF1 (IntAct) [PMID 28877994]; SFPQ (IntAct) [PMID 26184334, 28877994].
C1QBP interacts with SGF29 (IntAct) [PMID 28877994]; SGSH (BioGRID) [PMID 22939629]; SGTA (IntAct) [PMID 28877994]; SH3GL1 (IntAct) [PMID 28877994]; SH3KBP1 (IntAct) [PMID 28877994]; SHANK3 (IntAct/BioGRID) [PMID 21653829]; SHKBP1 (IntAct) [PMID 28877994]; SHMT2 (BioGRID) [PMID 32877691]; SIPA1L3 (IntAct) [PMID 28877994]; SIRT1 (BioGRID) [PMID 35831314]; SIRT6 (BioGRID) [PMID 34244565]; SLBP (IntAct) [PMID 28877994]; SLC25A24 (BioGRID) [PMID 31536960]; SLC30A9 (BioGRID) [PMID 32877691]; SLIRP (IntAct/BioGRID) [PMID 28892042, 32877691]; SMN1 (IntAct) [PMID 28877994]; SMN2 (IntAct) [PMID 28877994]; SMTN (IntAct) [PMID 28877994]; SNAI1 (BioGRID) [PMID 29331416]; SNIP1 (BioGRID) [PMID 30404004, 32877691]; SNRNP70 (IntAct/BioGRID) [PMID 28877994, 29802200]; SNRPD1 (BioGRID) [PMID 35831314]; SNRPD3 (IntAct) [PMID 26184334]; SNW1 (IntAct) [PMID 28877994]; SNX9 (IntAct) [PMID 28877994].
C1QBP interacts with SORBS1 (IntAct) [PMID 28877994]; SORBS2 (IntAct) [PMID 28877994]; SOX2 (IntAct/BioGRID) [PMID 23667531]; SOX21 (BioGRID) [PMID 33961781]; SPATA20 (BioGRID) [PMID 27499296]; SPINT1 (IntAct) [PMID 28877994]; SPRTN (BioGRID) [PMID 33567341]; SPTAN1 (IntAct) [PMID 28877994]; SPTBN1 (IntAct) [PMID 28877994]; SQSTM1 (IntAct) [PMID 28877994]; SRC (IntAct) [PMID 28877994]; SREK1 (BioGRID) [PMID 14559993]; SRRM2 (IntAct) [PMID 28877994]; SRRT (IntAct) [PMID 28877994]; SRSF1 (IntAct/BioGRID/HPRD) [PMID 10022843, 26184334]; SRSF9 (BioGRID/HPRD) [PMID 10022843]; SSR1 (IntAct) [PMID 28877994]; ST7 (BioGRID) [PMID 29395067]; STIP1 (BioGRID) [PMID 33239621]; STOML2 (IntAct/BioGRID) [PMID 28877994, 32877691]; STON2 (IntAct) [PMID 28877994]; SUCLA2 (BioGRID) [PMID 32877691]; SUCLG1 (BioGRID) [PMID 32877691]; SUGCT (BioGRID) [PMID 27499296]; SUPV3L1 (BioGRID) [PMID 32877691].
C1QBP interacts with SUZ12 (BioGRID) [PMID 24457600]; TAB2 (IntAct) [PMID 14743216]; TACO1 (BioGRID) [PMID 32877691]; TARDBP (BioGRID) [PMID 20020773]; TCF15 (BioGRID) [PMID 33961781]; TCF3 (BioGRID) [PMID 22354994]; TCTN2 (IntAct/BioGRID) [PMID 26638075]; TCTN3 (IntAct/BioGRID) [PMID 26638075]; TF (IntAct) [PMID 28565870]; TFAM (BioGRID) [PMID 22904065, 32877691]; TFB1M (IntAct) [PMID 28892042]; TFB2M (BioGRID) [PMID 22904065]; TFG (HPRD) [PMID 16212417]; TFPT (BioGRID) [PMID 33961781]; TGM2 (HPRD) [PMID 16212417]; TGOLN2 (BioGRID) [PMID 35696571]; THEM4 (BioGRID) [PMID 32877691]; THRAP3 (IntAct/BioGRID) [PMID 28565870, 33961781]; TIMM44 (BioGRID) [PMID 32877691]; TIPARP (BioGRID) [PMID 35439318]; TNFRSF13B (IntAct/BioGRID) [PMID 28514442, 33961781]; TNFRSF1A (IntAct) [PMID 14743216]; TNFRSF1B (IntAct) [PMID 14743216]; TNFSF12 (BioGRID) [PMID 33961781]; TNIP2 (BioGRID) [PMID 27609421].
C1QBP interacts with TNP2 (BioGRID) [PMID 33961781]; TOMM40 (BioGRID) [PMID 22939629]; TOP3B (BioGRID/HPRD) [PMID 11549288, 34329467]; TRADD (IntAct) [PMID 14743216]; TRAF1 (IntAct) [PMID 14743216]; TRAP1 (BioGRID) [PMID 22904065, 34079125]; TRIM25 (BioGRID) [PMID 29117863]; TRIM29 (BioGRID) [PMID 26381412]; TRIM50 (BioGRID) [PMID 28431233]; TRIM67 (BioGRID) [PMID 36215168]; TRMT1 (BioGRID) [PMID 22863883]; TRMT10C (BioGRID) [PMID 32877691]; TRMT5 (BioGRID) [PMID 32877691]; TSFM (BioGRID) [PMID 22904065, 32877691]; TTC16 (BioGRID) [PMID 33961781]; TTN (BioGRID) [PMID 32877691]; TUBA1A (BioGRID/HPRD) [PMID 14583623, 35831314]; TUBB (HPRD) [PMID 14583623]; TUFM (BioGRID) [PMID 22904065]; TWIST1 (IntAct) [PMID 19534813]; TWNK (BioGRID) [PMID 32877691]; U2AF2 (IntAct/BioGRID) [PMID 28514442, 32877691, 33961781]; UBAP2L (IntAct/BioGRID) [PMID 28565870, 29395067]; UBC (BioGRID) [PMID 16196087, 17550899]; UBL4A (BioGRID) [PMID 23246001].
C1QBP interacts with UBR5 (BioGRID) [PMID 25833949]; UFL1 (BioGRID) [PMID 32807901]; UIMC1 (BioGRID) [PMID 23264621, 28842250]; ULK1 (BioGRID) [PMID 25909887]; UQCC1 (BioGRID) [PMID 32877691]; UQCRC2 (BioGRID) [PMID 26344197]; USP51 (BioGRID) [PMID 33961781]; UTP3 (BioGRID) [PMID 32877691]; VAPA (BioGRID) [PMID 35271311]; VARS2 (BioGRID) [PMID 32877691]; VCP (BioGRID) [PMID 35562734]; VIRMA (BioGRID) [PMID 29507755]; VTN (IntAct/BioGRID) [PMID 8900153, 28514442, 33961781]; VWA8 (BioGRID) [PMID 32877691]; WDR48 (BioGRID) [PMID 31536960]; WDR76 (BioGRID) [PMID 25817432, 31353912]; WWP2 (BioGRID) [PMID 31048545]; XPNPEP3 (BioGRID) [PMID 27499296]; XRCC1 (IntAct/BioGRID) [PMID 26496610]; XRCC5 (BioGRID/HPRD) [PMID 16212417, 22863883]; YARS2 (IntAct) [PMID 28892042]; YBX1 (IntAct/BioGRID) [PMID 21653829, 22118625, 23986595, 25497084, 26184334, 26344197 and 3 more]; YBX2 (BioGRID) [PMID 33961781]; YBX3 (BioGRID) [PMID 22939629]; YWHAB (IntAct/BioGRID/HPRD) [PMID 15324660, 31536960].
C1QBP interacts with YWHAE (IntAct/BioGRID) [PMID 17979178, 19608861, 26184334, 35831314]; YWHAG (IntAct/BioGRID/HPRD) [PMID 15324660, 26184334]; YWHAH (IntAct/BioGRID) [PMID 17979178, 31536960]; YWHAQ (BioGRID) [PMID 35831314]; ZC3H18 (BioGRID) [PMID 29298432]; ZEB1 (BioGRID) [PMID 34462429]; ZFP36L2 (BioGRID) [PMID 29449217]; ZNF385C (BioGRID) [PMID 33961781]; ZNF524 (IntAct/BioGRID) [PMID 26186194, 28514442, 33961781]; ZNF653 (BioGRID) [PMID 33961781]; ZNF689 (BioGRID) [PMID 33961781]; ZNF707 (IntAct/BioGRID) [PMID 26186194, 28514442, 33961781]; ZNF747 (BioGRID) [PMID 33961781]; ZRANB1 (BioGRID) [PMID 35944360]; ZRSR2 (IntAct/BioGRID) [PMID 26186194, 28514442, 33961781].
C1QBP is in a complex with ACTB (CORUM) [PMID 17620012, 29106904]; ANP32A (CORUM) [PMID 29106904]; API5 (CORUM) [PMID 17620012]; BANF2 (CORUM) [PMID 17620012]; CKB (CORUM) [PMID 17620012]; DDX39A (CORUM) [PMID 17620012]; EMD (CORUM) [PMID 17620012]; FBL (CORUM) [PMID 14583623]; H1-1 (CORUM) [PMID 17620012]; H3C1 (CORUM) [PMID 17620012]; H3C10 (CORUM) [PMID 17620012]; H3C11 (CORUM) [PMID 17620012]; H3C12 (CORUM) [PMID 17620012]; H3C2 (CORUM) [PMID 17620012]; H3C3 (CORUM) [PMID 17620012]; H3C4 (CORUM) [PMID 17620012]; H3C6 (CORUM) [PMID 17620012]; H3C7 (CORUM) [PMID 17620012]; H3C8 (CORUM) [PMID 17620012]; HDGF (CORUM) [PMID 17620012]; HNRNPK (CORUM) [PMID 17620012]; HNRNPL (CORUM) [PMID 17620012]; HNRNPU (CORUM) [PMID 17620012]; ILF3 (CORUM) [PMID 17620012]; IQGAP1 (CORUM) [PMID 17620012].
C1QBP is in a complex with LEMD3 (CORUM) [PMID 17620012]; LMNA (CORUM) [PMID 17620012]; LMNB1 (CORUM) [PMID 17620012]; LSM8 (CORUM) [PMID 17620012]; MCM2 (CORUM) [PMID 17620012]; MCM4 (CORUM) [PMID 17620012]; MCM6 (CORUM) [PMID 17620012]; NFYA (CORUM) [PMID 15243141]; NFYB (CORUM) [PMID 15243141]; NFYC (CORUM) [PMID 15243141]; NMI (CORUM) [PMID 17620012]; PDCD4 (CORUM) [PMID 17620012]; PRMT1 (CORUM) [PMID 14583623]; PRMT5 (CORUM) [PMID 14583623]; PSMA1 (CORUM) [PMID 29106904]; PTMA (CORUM) [PMID 29106904]; RB1 (CORUM) [PMID 17620012]; RBL2 (CORUM) [PMID 17620012]; SAP130 (CORUM) [PMID 17620012]; SLC25A3 (CORUM) [PMID 29106904]; SNRPD1 (CORUM) [PMID 17620012]; THRA (CORUM) [PMID 17620012]; TUBA1A (CORUM) [PMID 14583623]; TUBB1 (CORUM) [PMID 14583623]; YWHAE (CORUM) [PMID 17620012].
C1QBP is in a complex with YWHAQ (CORUM) [PMID 17620012].